# Natural killer T(NKT) cell, Peripheral blood

Organism: Mus musculus
Source: CellMarker 2.0
Tissue: Peripheral blood
Condition: normal

Marker genes (2):
- Ncam1 (neural cell adhesion molecule 1): reported as CD56; experiment (PMID 34106206)
- Cd3e (CD3 antigen, epsilon polypeptide): reported as CD3; experiment (PMID 34106206)

Papers: VISTA is an activating receptor in human monocytes. The Journal of experimental medicine 2021 (PMID 34106206)
